# Interleukin-1beta

Organism: Homo sapiens
Source: Enrichr library PhenGenI Association 2021
Set type: genes mapped to variants associated with a trait
Resource: https://www.ncbi.nlm.nih.gov/gap/phegeni

Genes (57):
ZNF536, COP1P1, TDRD15, GUSBP1, CABP1, HSPD1P6, FAM43B, RPL11P5, VIP, GRM8, FGD4, ZNF385B, LOC102723596, CNMD, RNA5SP121, TUBB4BP7, SNRPGP8, NEBL, TSHZ3, MIR4300, TRI-AAT9-1, RDH14, CDH12, PRSS16, RNU6-21P,
THEMIS3P, TRR-ACG2-3, RPS28P7, DCLK3, MRPS36P1, RPL18P8, RPL7AP56, CGNL1, KCNS3, LOC101927254, CERS3, DPY30, CDA, MTUS2, NTRK3, CEPT1, TCF7L2, RPS15AP34, RNA5SP87, MIR759, SPAST, FOXP1, SESTD1, HS3ST5, BCO2,
BCO1, MRPS35P1, CTNNA3, KAZN, MIR4675, TRL-TAA4-1, MEGF11
